Nervous System Diseases [unspecific]
Homo sapiens, miEAA, HMDD precursor

microRNAs (11):
hsa-let-7b hsa-let-7f-5p hsa-mir-132 hsa-mir-204 hsa-mir-21 hsa-mir-210 hsa-mir-29b-1 hsa-mir-29b-2 hsa-mir-338 hsa-mir-367 hsa-mir-487b
